Contact Hypersensitivity
Homo sapiens, Harmonizome dataset DisGeNET Gene-Phenotype Associations

Link: https://www.disgenet.org/browser/0/1/0/C0162351
Set type: phenotype
Association: gene-phenotype associations curated from genetic association studies
Measurement: genetic association by data aggregation from genome-wide association and other genetic association studies

Genes (71):
GSR, DEFB1, SOD3, NRG1, STOML2, IL18, CXCL14, UGT1A1, GCLC, UGT1A6, IGFBP6, BCL2, TLR8, OSM, GSS, DUSP1, HDAC4, PI3, AKR1C2, TNFSF9, DDIT3, CRHR1, GSTP1, KRT10, NQO1,
SERPINB4, TXN, S100A8, GLB1, TPSAB1, CTSS, KRT4, KIF2C, AHR, NQO2, TLR4, LCN2, HMOX1, SERPINB3, CCL27, CLDN1, CD44, CYP1B1, CD86, G6PD, IGFBP2, FABP4, KRT2, SAA1, HLA-DMA,
PSMD12, VEGFA, HSPB1, FTH1, MMP8, SLC7A11, MMP10, CCR1, ING1, CXCR3, CYP1A1, CCN2, TXNRD1, PRDX6, AKR1B10, SOD1, PIR, MLANA, HSP90AA1, CASP8, FLG
